Organism: Homo sapiens
Source: Rat Genome Database disease ontology annotations
Evidence codes: IAGP association of genotype and phenotype

Genes annotated directly (1):
- TBCK (TBC1 domain containing kinase): IAGP from ClinVar; IAGP from OMIM; IAGP from ClinVar PMID:16199547; 5 more

Disease: infantile hypotonia with psychomotor retardation and characteristic facies-3
An autosomal recessive intellectual developmental disorder characterized by very poor, if any, psychomotor development, poor speech, inability to walk independently and onset at birth or in early infancy that has material basis in homozygous or compound heterozygous mutation in the TBCK gene on chromosome 4q24.
Identifier: DOID:0060935
Synonyms: IHPRF3; SYNDROMIC INFANTILE ENCEPHALOPATHY; TBCK-RELATED CONDITION; TBCK-RELATED DISORDERS; TBCK-related intellectual disability syndrome
Parent terms: is a autosomal recessive intellectual developmental disorder; is a Infantile Hypotonia with Psychomotor Retardation and Characteristic Facies
